Organism: Saccharomyces cerevisiae
Source: YeastEnrichr library GO Molecular Function 2018
Set type: genes annotated to a Gene Ontology molecular function

Genes (27):
AIM23, YGR054W, ASC1, STM1, CNS1, MBA1, CPR6, SNL1, OXA1, MTG2, YCL001W-B, ZUO1, HYP2, SUI2, GUF1, YCL001W-A, ANB1, YIH1, HBS1, TSA1, MAM33, FUN12, MDM38, CPR7, CBP6,
DOM34, CBP3

Set: ribosome binding (GO:0043022)
